Organism: Homo sapiens
Source: DisGeNET, curated associations
Class: Neoplastic Process

Associated genes (159):
- CCND2: score 0.61; CTD; 1 papers
- BCL2: score 0.60; CTD; 3 papers
- PPARG: score 0.60; CTD, UNIPROT; 1 papers
- VEGFA: score 0.60; CTD; 1 papers
- TNFRSF10A: score 0.52; CTD; 1 papers
- PTPN12: score 0.51; GENOMICS_ENGLAND, UNIPROT; 1 papers
- APC: score 0.50; CTD; 7 papers
- KRAS: score 0.50; CTD; 6 papers
- MLH1: score 0.50; CTD; 1 papers
- MUTYH: score 0.50; CTD; 1 papers
- TGFBR2: score 0.50; CTD; 1 papers
- TP53: score 0.50; CTD; 3 papers
- TCF7L2: score 0.48; CTD; 1 papers
- AXIN2 (axin 2): score 0.47; CTD; 1 papers
- CHEK2: score 0.47; UNIPROT; 0 papers
- BAX: score 0.40; CTD; 1 papers
- CCND1: score 0.40; CTD; 4 papers
- BRAF: score 0.40; UNIPROT; 0 papers
- CDKN1A: score 0.40; CTD; 1 papers
- CDX2: score 0.40; CTD; 1 papers
- CTNNB1: score 0.40; CTD; 9 papers
- DNMT1 (DNA methyltransferase 1): score 0.40; CTD; 1 papers
- EGFR: score 0.40; CTD; 2 papers
- ERBB2: score 0.40; CTD; 1 papers
- GAST: score 0.40; CTD; 1 papers
- IFNG: score 0.40; CTD; 1 papers
- IGF2: score 0.40; CTD; 1 papers
- IL1B: score 0.40; CTD; 3 papers
- LEP: score 0.40; CTD; 1 papers
- MMP7: score 0.40; CTD; 1 papers
- MMP9: score 0.40; CTD; 1 papers
- MTHFR: score 0.40; CTD; 1 papers
- MYC: score 0.40; CTD; 4 papers
- PTGS2: score 0.40; CTD; 3 papers
- SRC (SRC proto-oncogene, non-receptor tyrosine kinase): score 0.40; CTD; 1 papers
- STAT3: score 0.40; CTD; 1 papers
- TNF: score 0.40; CTD; 2 papers
- TYMS: score 0.40; CTD; 6 papers
- LGR5: score 0.40; CTD; 1 papers
- TNFSF10: score 0.40; CTD; 1 papers
- PROM1: score 0.40; CTD; 1 papers
- SH3KBP1: score 0.40; CTD; 1 papers
- LEF1: score 0.40; CTD; 1 papers
- CCAT1 (colon cancer associated transcript 1): score 0.40; CTD; 1 papers
- ODC1 (ornithine decarboxylase 1): score 0.39; CTD; 1 papers
- IL32: score 0.39; CTD; 1 papers
- NOX1: score 0.39; CTD; 1 papers
- S100A4: score 0.38; CTD; 1 papers
- SLC2A1: score 0.38; CTD; 1 papers
- BECN1 (beclin 1): score 0.38; CTD; 1 papers
- PTP4A3: score 0.38; CTD; 1 papers
- SLC5A8: score 0.38; CTD; 2 papers
- ALOX5: score 0.37; CTD; 3 papers
- HSPB1: score 0.36; CTD; 1 papers
- NOTCH1: score 0.36; CTD; 1 papers
- ASCL2: score 0.35; CTD; 1 papers
- CBR1: score 0.35; CTD; 1 papers
- MTOR: score 0.35; CTD; 1 papers
- HES1: score 0.35; CTD; 1 papers
- ICAM1: score 0.35; CTD; 2 papers
- JUN: score 0.35; CTD; 2 papers
- PCNA: score 0.35; CTD; 2 papers
- PTPRJ: score 0.35; UNIPROT; 0 papers
- XAF1: score 0.35; CTD; 2 papers
- TYMP: score 0.34; CTD; 1 papers
- NOS2: score 0.34; CTD; 2 papers
- RELA: score 0.34; CTD; 1 papers
- S100A9: score 0.34; CTD; 1 papers
- SPARC: score 0.34; CTD; 1 papers
- BRD4: score 0.34; CTD; 1 papers
- DPYD: score 0.33; CTD; 1 papers
- MECOM: score 0.33; CTD; 1 papers
- NFKB1: score 0.33; CTD; 2 papers
- YBX1: score 0.33; CTD; 1 papers
- POLB: score 0.33; CTD; 1 papers
- TP63: score 0.33; UNIPROT; 0 papers
- NOX4: score 0.33; CTD; 1 papers
- NDRG2: score 0.33; CTD; 1 papers
- MIR223: score 0.33; CTD; 1 papers
- GCG: score 0.32; CTD; 1 papers
- IL1RN: score 0.32; CTD; 1 papers
- MAP2K6: score 0.32; CTD; 1 papers
- SOD2: score 0.32; CTD; 1 papers
- WT1: score 0.32; CTD; 1 papers
- RCOR1: score 0.32; CTD; 1 papers
- RAD54B: score 0.32; UNIPROT; 0 papers
- A2M: score 0.31; CTD; 1 papers
- ALDH1B1: score 0.31; CTD; 1 papers
- ATP7A: score 0.31; CTD; 1 papers
- CCNH: score 0.31; CTD; 1 papers
- CP: score 0.31; CTD; 1 papers
- DMBT1 (deleted in malignant brain tumors 1): score 0.31; CTD; 1 papers
- FBP1: score 0.31; CTD; 1 papers
- FOLR1: score 0.31; CTD; 2 papers
- HMGCS2: score 0.31; CTD; 2 papers
- TNFRSF9: score 0.31; CTD; 1 papers
- KCNH2: score 0.31; CTD; 1 papers
- LTF: score 0.31; CTD; 1 papers
- MCM2: score 0.31; CTD; 1 papers
- PRKN: score 0.31; CTD; 1 papers
- SERPINB5: score 0.31; CTD; 1 papers
- SLC22A1: score 0.31; CTD; 1 papers
- SULT1A1: score 0.31; CTD; 1 papers
- TAGLN: score 0.31; CTD; 1 papers
- TPM3: score 0.31; CTD; 1 papers
- BAP1: score 0.31; CTD; 1 papers
- EOMES: score 0.31; CTD; 1 papers
- RECK: score 0.31; CTD; 1 papers
- KDM1A: score 0.31; CTD; 1 papers
- SLCO1B3: score 0.31; CTD; 2 papers
- SERTAD1: score 0.31; CTD; 1 papers
- LRG1: score 0.31; CTD; 1 papers
- MIR98 (microRNA 98): score 0.31; CTD; 1 papers
- ACTA2: score 0.30; CTD; 1 papers
- ACTG2 (actin gamma 2, smooth muscle): score 0.30; CTD; 1 papers
- PARP4: score 0.30; CTD; 1 papers
- ALOX12B: score 0.30; CTD; 1 papers
- BIRC5: score 0.30; CTD; 2 papers
- BAK1: score 0.30; CTD; 1 papers
- CACNA2D1: score 0.30; CTD; 1 papers
- CKM: score 0.30; CTD; 1 papers
- CRYAB: score 0.30; CTD; 1 papers
- CYP26A1: score 0.30; CTD; 1 papers
- DEFA5: score 0.30; CTD; 1 papers
- F5: score 0.30; CTD; 1 papers
- FZD2: score 0.30; CTD; 1 papers
- GAP43: score 0.30; CTD; 1 papers
- GRIK2: score 0.30; CTD; 1 papers
- GSTM5: score 0.30; CTD; 1 papers
- GUCY1A1: score 0.30; CTD; 1 papers
- HSPA2: score 0.30; CTD; 1 papers
- ID3: score 0.30; CTD; 1 papers
- IGFBP1: score 0.30; CTD; 1 papers
- CXCL10: score 0.30; CTD; 1 papers
- ITGA7: score 0.30; CTD; 1 papers
- ITIH4: score 0.30; CTD; 1 papers
- LPL (lipoprotein lipase): score 0.30; CTD; 1 papers
- MAOB: score 0.30; CTD; 1 papers
- MEP1A: score 0.30; CTD; 1 papers
- MKI67: score 0.30; CTD; 1 papers
- MMP12: score 0.30; CTD; 1 papers
- OXT: score 0.30; CTD; 1 papers
- PCP4: score 0.30; CTD; 1 papers
- MAP2K3: score 0.30; UNIPROT; 0 papers
- RFC1: score 0.30; CTD; 1 papers
- CCL20: score 0.30; CTD; 1 papers
- SLC16A1: score 0.30; CTD; 1 papers
- SLC19A1: score 0.30; CTD; 1 papers
- TCF19: score 0.30; CTD; 1 papers
- TP53BP1: score 0.30; CTD; 1 papers
- UMPS: score 0.30; CTD; 1 papers
- EIF3I: score 0.30; CTD; 1 papers
- KDM5B: score 0.30; CTD; 1 papers
- PLCB1: score 0.30; CTD; 1 papers
- RHOJ: score 0.30; CTD; 1 papers
- TRMT11: score 0.30; CTD; 1 papers
- RNF34: score 0.30; CTD; 1 papers
- MACIR: score 0.30; CTD; 1 papers
- PRR5-ARHGAP8 (PRR5-ARHGAP8 readthrough): score 0.30; CTD; 1 papers

Disease: Malignant tumor of colon
UMLS: C0007102
